Gene list: MC116
Species: Homo sapiens
Database: Harmonizome dataset COSMIC Cell Line Gene Mutation Profiles
Set type: cell line
Association: gene-cell line associations by mutation of gene in cell line
Measurement: gene mutation by data aggregation

Genes (416):
ABCD4 ABRA ACLY ACOT11 ACTN2 ADAM28 ADAMTS15 ADAMTSL3 ADGRV1 ADIPOQ ADIPOR1 ADNP2 AIF1 ALDH4A1 AMBRA1 ANGPT1 ANKRD17 APOB APOBR ARAP1 ARAP2 ARID4A ARL4C ARSA ATN1
ATP1B2 ATP8A1 ATP8B2 ATXN3 AVEN B4GALT6 BAHCC1 BCL6 BCL9 BIN1 BIRC6 BORCS5 BRD1 BTG2 C2CD3 C4A C4B C5 CACNA1I CARMIL3 CD163L1 CDC123 CDH12 CEMIP CEP131
CEP89 CER1 CFAP74 CHD2 CHN1 CHPT1 CIB3 CIPC CLCC1 CLGN CMTR1 CMYA5 CNTNAP1 CNTNAP2 COL14A1 COL20A1 CPS1 CROT CRTC2 CSMD1 CTNNA2 CUBN CXCR4 CYP2D6 CYP4F12
DARS2 DCLK1 DDX3X DDX41 DENND4B DIS3 DNAH1 DNAH11 DNAH6 DNAI1 DNAJB14 DNTTIP1 DOCK2 DOK7 DST DSTYK DTNA DYNC1I1 DYRK1B DZIP1 DZIP3 E2F8 EFEMP2 EFS EIF4G1
EIF4G2 EIF4G3 ELFN2 ELMOD2 ELOVL7 EPC1 EPHA5 ERAL1 ESAM ESPL1 EVC EVX1 EXOC6B EYS FADS1 FAM135B FAM13B FAM90A1 FBLN2 FBXO11 FBXO42 FHOD3 FKBP15 FLAD1 FMNL3
FOXS1 FSD1 GEM GFAP GGT1 GLIPR1L2 GNA13 GOPC GPAT4 GPC6 GRIK1 GRM5 GTPBP4 GUCY1A2 H1-4 H1-7 HAUS6 HDDC3 HGFAC HIRA HIVEP3 HMGN1 HNRNPM HSPG2 HTR2C
HYDIN ID3 IFNL2 IFT22 IL1RAP IQUB IRF5 ISM1 ITIH2 ITPRID1 ITPRIPL2 JAK2 KAT2A KCNAB3 KIF19 KIF26B KIR3DL3 KLF10 KLHDC8A KLHL30 KMT2D KNTC1 KRT24 KRTAP10-4 KRTAP5-7
KRTAP9-8 LAMB2 LDHB LEO1 LHFPL4 LIAS LIG4 LRATD1 LRP1B LRPPRC LRRC27 LRRC39 LRRC49 LRRC7 LTBR LTN1 MADD MAN2A2 MAP1B MAPK14 MAPKAP1 MARCHF2 MARK1 MBD1 MED16
MET MFAP3L MICAL2 MIDN MIGA2 MINAR1 MMP20 MPDZ MRGPRX4 MSLNL MSRA MUC17 MUC4 MYBPHL MYH15 MYO7A MYOC MYOCD NBPF7P NCOR2 NEK2 NFKB2 NHEJ1 NHERF1 NMBR
NNT NOS1 NPIPB15 NPTX1 NSUN5 NUP205 OPA1 OPHN1 OPRM1 OR10A3 OR10H2 OR2A14 OR2F2 OR51J1 OR5AR1 OR5L2 OR8D2 OR8S1 OTOGL PAPPA PARP6 PAWR PAX8 PCBP1 PCDH11Y
PCDHB3 PCDHGC4 PCLO PDE4A PDE8B PDGFRL PEX11G PHF6 PHLPP1 PIKFYVE PLA2G2C PLA2G4F POLD1 POM121 POMT1 PPARGC1B PPIAL4G PPP1R21 PPP1R26 PPP4R3B PRAME PRDM16 PREX1 PRKG1 PRRC2A
PSG1 PSG2 PSG4 PSME3IP1 PTCHD3 PTEN PTP4A2 PTPN13 PTPN14 PTPRA PTPRF PUM2 PYCR2 QRICH2 RAB1A RAB3GAP1 RAD50 RANBP2 RAP1GAP RAPGEF3 RARS1 RASSF1 RBM27 RFC2 RGPD3
RGS9BP RNF20 RNF32 RNPEPL1 RO60 ROCK1 RORA RP1 RP1L1 RPL18A RPUSD3 RYR3 SACK1B SALL4 SAMD9L SCAI SCN11A SCN5A SCRIB SEMA5B SESN3 SEZ6 SEZ6L2 SFMBT2 SH2D5
SH3PXD2B SIN3B SLC15A3 SLC22A7 SLC25A16 SLC2A1 SLC2A6 SLC30A2 SLC35E4 SLC6A4 SLITRK5 SLX4 SMAD5 SMARCA4 SMG1 SNRNP200 SPATA31F2P SPINK9 SPOP SPTBN5 SRR SRSF1 STAB2 STK17A STOX2
STYK1 SULT1C4 SUZ12 SYNE1 SYTL2 TAB3 TACC2 TAS2R31 TAS2R8 TCHHL1 TENM2 TERF1 TEX261 TFPT TIAM1 TM2D1 TMEM106C TMTC3 TOX4 TP53 TPSB2 TRDN TRIM34 TRIM6-TRIM34 TRIOBP
TTC28 TTLL12 TUB TUSC3 UBR1 UBXN6 UFM1 UNC5C UQCRB USP26 USP32 USP4 UVSSA VASP VAV3 VCAM1 VIM VIRMA VN2R1P VPS18 VTN WAC WNK3 WNT10B YLPM1
ZBP1 ZBTB34 ZC3H4 ZFC3H1 ZFHX3 ZMYM6 ZNF121 ZNF468 ZNF566 ZNF598 ZNF680 ZNF808 ZNF827 ZNF862 ZNF98 ZNRF4
